microRNA set: Kcna4
Species: Mus musculus
Database: miEAA, miRTarBase mature

microRNAs (6):
mmu-miR-342-3p, mmu-miR-3470b, mmu-miR-377-3p, mmu-miR-466f-3p, mmu-miR-466m-3p, mmu-miR-466o-3p
